# 2313287 STOMACH

Organism: Homo sapiens
Source: Enrichr library Cancer Cell Line Encyclopedia
Set type: genes highly expressed in a cancer cell line relative to other lines
Resource: https://portals.broadinstitute.org/ccle/home

Genes (159):
ABCA12, ABCG1, ABTB1, ADAM17, AKR1E2, ALPG, ANKS4B, ANXA13, AQP3, AQP5, ARHGAP26, B4GALT1, BAIAP2L2, BCAS1, BCO1, C1orf210, C2orf72, C8G, C9orf152, CACNA1D, CACNB2, CAPN8, CARD14, CARD18, CASP9,
CATSPER3, CATSPERB, CCDC160, CCK, CDH17, CDHR5, CEACAM5, CPLANE2, CPNE4, CT83, CTNNB1, CXCL3, CYP2C18, CYP2C9, DEGS2, DGAT1, DIP2C-AS1, DQX1, DTWD2, EIF2S2, ERN2, FA2H, FAM91A1, FMO9P, FUT3,
FUT6, FXYD4, GABRB1, GAST, GMDS, GPR35, GRIN2C, GSTCD, GUCY2C, HAR1A, HGD, HOXC11, HYAL1, IFT172, IGFL2, INSL4, IQGAP3, IYD, KANK3, KCNRG, KCNU1, KLHL35, LDHD, LOC100127888, LOC100505989,
LOC100506046, LOC100507487, LOC100507540, LOC100652843, MIA2, MSMB, MTA2, MTMR11, MUC13, MUC5B, MYH13, MYO1A, NHLRC2, NOS1AP, NOSTRIN, NR4A2, OPLAH, PAFAH2, PARD6B, PART1, PBLD, PCSK9, PDE4D, PHGR1, PIERCE2,
PIWIL1, PNLDC1, POC1B, POLM, PPARGC1A, PPM1N, PPP1R16A, PPP4R1L, PRODH, PRSS35, PSCA, PSMA5, PTK6, PTP4A1, RAB33B, RAD21-AS1, RASGEF1A, RHBDL1, RNASE4, RND1, RNF19B, RORC, SACK1E, SERHL2, SFTA2,
SLC13A2, SLC44A4, SLC60A1, SLC7A1, SMAD2, SPACA4, SPDEF, SPIRE2, SRC, STAM2, SULT1E1, TCN1, TCP11L2, TESC, TFF1, TJP3, TKTL1, TLDC2, TM4SF5, TMED6, TNFSF15, TOR1AIP2, TRIM15, TRMT10A, TUBAL3,
UBXN10, UGT2B15, URB1, USH1C, UTP20, XK, ZMYND12, ZMYND15, ZNF75D
